GO term: positive regulation of TORC1 signaling
Species: Saccharomyces cerevisiae S288C
Database: Gene Ontology annotations
Description: Any process that activates or increases the frequency, rate or extent of TORC1 signaling.
Identifier: GO:1904263
Synonyms: positive regulation of TORC1 signal transduction; up regulation of TORC1 signal transduction; up regulation of TORC1 signaling; up-regulation of TORC1 signal transduction; up-regulation of TORC1 signaling; upregulation of TORC1 signal transduction
Parent terms: is a positive regulation of TOR signaling; is a regulation of TORC1 signaling
Regulates: positively regulates TORC1 signaling
Aspect: biological process
Evidence codes: IBA biological aspect of ancestor; IDA direct assay; IGI genetic interaction; IMP mutant phenotype

Genes annotated directly (13):
- LST7 (Lst7p): involved in, IMP (part of cellular response to amino acid stimulus) PMID:26387955; IBA
- RTC1 (Rtc1p): involved in, IGI with SEA4 PMID:23716719; IGI with MTC5 PMID:23716719; IBA
- GTR2 (Gtr2p): involved in, IGI with GTR1 PMID:19748353; IMP PMID:19748353; IMP (part of cellular response to amino acid stimulus) PMID:26387955; IBA
- SEH1 (Seh1p): involved in, IMP PMID:23974112; IBA
- MTC5 (Mtc5p): involved in, IGI with SEA4 PMID:23716719; IGI with RTC1 PMID:23716719; IBA
- PIB2 (Pib2p): involved in, IGI with GTR1 PMID:29698392; IDA PMID:34535752; IMP PMID:34535752; IMP PMID:38127619
- SEA4 (Sea4p): involved in, IGI with MTC5 PMID:23716719; IGI with RTC1 PMID:23716719; IBA
- RHB1 (putative GTPase RHB1): involved in, IBA
- SEC13 (GTPase-activating protein SEC13): involved in, IMP PMID:23974112
- GTR1 (Rag GTPase GTR1): involved in, IDA PMID:19748353; IGI with GTR2 PMID:19748353; IMP PMID:19748353; IMP (part of cellular response to amino acid stimulus) PMID:26387955; 1 more
- VAM6 (Vam6p): involved in, IGI with GTR1 PMID:19748353; IMP PMID:19748353
- PMA1 (H(+)-exporting P2-type ATPase PMA1): involved in, IMP PMID:29570051
- LST4 (Lst4p): involved in, IMP (part of cellular response to amino acid stimulus) PMID:26387955
